# 3,8-divinyl protochlorophyllide a 8-vinyl-reductase (NADPH) activity

Organism: Arabidopsis thaliana
Source: Gene Ontology annotations
Aspect: molecular function
Evidence codes: IBA biological aspect of ancestor; IDA direct assay; IEA electronic annotation

Catalysis of the reaction: protochlorophyllide a + NADP+ = 3,8-divinyl protochlorophyllide a + NADPH + H+, and chlorophyllide a + NADP+ = 3,8-divinyl chlorophyllide a + NADPH + H+.

Genes annotated directly (1):
- PCB2 (NAD(P)-binding Rossmann-fold superfamily protein): enables, IDA PMID:15632054; IEA; IBA

Identifier: GO:0033728
Synonyms: 3,8-divinyl protochlorophyllide a 8-vinyl reductase activity; 3,8-divinyl protochlorophyllide a 8-vinyl-reductase (NADPH) activit
Parent terms: is a oxidoreductase activity, acting on the CH-CH group of donors, NAD or NADP as acceptor
